Gene set: Gastroenteritis
Species: Homo sapiens
Database: Harmonizome dataset CTD Gene-Disease Associations
Description: A gastrointestinal system infectious disease that involves inflammation of the lining of the stomach and small and large intestines, which is caused by viruses, bacteria, or parasites. Chemicals and drugs also cause gastroenteritis. The symptoms include diarrhea, loss of appetite, nausea, vomiting, cramps, and discomfort in the abdomen. (Human Disease Ontology, DOID_2326)
Link: http://ctdbase.org/detail.go?type=disease&acc=MESH:D005759
Set type: disease
Association: gene-disease associations by manual literature curation
Measurement: association by literature curation

Genes (16):
F2RL1, MPO, IFNG, IL6, CXCL8, CAT, NOS2, NFKBIA, EGR1, IL2, IL1B, MAPK3, CDKN1A, MAPK1, IL4, TNF
